ZNF230 (zinc finger protein 230)
Homo sapiens, ChEA3 tissue library, adipose

Content: genes co-expressed with the factor in samples of this tissue

Co-expressed genes (300):
ETAA1, NKAPD1, ZBTB6, RNF170, SNRNP48, ELMOD2, TMX3, ZBTB33, MAP3K7, MYNN, RLIG1, CGGBP1, ZNF770, METTL14, CMTR2, ZNF501, COIL, TRIM23, AP1AR, NUP54, UFL1, C10orf88, ZCCHC10, POLR2M, ZNF597,
ANKRA2, DCAF17, BMI1, ZBTB1, GORAB, EFCAB7, TDP2, TSNAX, HSF2, NUDT21, TTC33, MTRF1, RECQL, PGBD1, MIS12, ACTR6, LRRC40, RBM7, FPGT, ZNF146, METTL18, BIVM, ASB7, NCBP2, ARMCX5,
TRMT11, OTUD6B, VCPKMT, MSANTD4, UFM1, SLC35B3, STAM2, TMEM167B, ZNF354C, CCDC77, TBK1, ABRAXAS2, TRMT13, PRKAB2, LAMTOR3, TAF7, ABHD13, CHIC1, ZNF300, TRIQK, NUDT12, ANKRD49, TMA16, TOMM20, TTF1,
KLHL28, BBS7, ZNF350, ZNF181, LIG4, ZNF613, NUP42, URI1, TRMT1L, GSKIP, UTP23, KCTD9, ZNF12, BBS10, VEZT, TUBE1, RCBTB1, SCFD1, ATAD1, ATG4C, G2E3, DHX40, THAP1, FYTTD1, RPAP3,
BIRC2, KRR1, GOPC, RSL24D1, COMMD2, ARL13B, CEP44, VPS4B, SEPSECS, ARL1, SLC25A40, RYK, JRKL, NIPAL2, RAB33B, PRPF40A, TBC1D23, APH1B, FAM8A1, MFSD8, TSLIG2, SMARCAD1, RARS2, SLC30A9, ZNF684,
CEP120, IMPACT, ZNF92, CROT, EXOSC9, C11orf58, TSN, ZBTB26, CPNE3, MRFAP1L1, DDX1, HMGN4, RBM45, SAXO6, CBX3, SLU7, PHAX, ZNF615, SREK1IP1, FAR1, JKAMP, ZMYM5, TFAM, MTNAP1, BRCC3,
ZMYM1, COMMD8, ORMDL1, RBAK, CEP57, SELENOF, PRRC1, ZNF184, CHMP2B, TWF1, PCGF6, RBM18, RPL7, SPIN3, FHIP2A, RAD21, SNX14, FZD6, POLR3F, ALG6, HCFC2, HSDL1, IFT57, EEF1AKMT2, SPAST,
AZI2, ZNF449, ZNF24, ZNF112, FKTN, ZNF572, ANKIB1, ARL14EP, ZBED8, DBR1, ZBED8L, BET1, ALKBH8, WDR5B, DYNLT3, DNAJB14, UBXN4, ZNF227, SLC35A5, ELP2, USP1, TIPRL, SACM1L, SMAD5, C18orf54,
TMED10, EXOC5, IER3IP1, SPIN1, RWDD4, PRKD3, XRCC4, RAB3GAP1, EID1, ZFAND1, EIF2A, RNF139, FAM217B, CGRRF1, DESI2, ZDHHC6, PIGK, UBE2J1, LEPROT, PCNP, SMIM14, BTBD1, TTC8, PPP2R3C, BLZF1,
ARMCX1, FASTKD3, GTF2E1, LZTFL1, SFR1, RMP64, RNMT, CAPZA2, ZNF155, ZCWPW2, CDC40, BBS4, ZNF84, PSMC6, VAMP7, C1orf52, C1D, KBTBD3, TMEM267, RP2, ZNF616, ADPRM, COG6, ZNF461, ZNF197,
USO1, CCDC112, UBTD2, DCUN1D4, CBX3P2, SLC26A2, OSER1, MZT1, LSM8, SASS6, CHM, HAUS6, THAP12, KLHL20, ITCH, TMEM47, IQCB1, CNIH1, UBA5, ODR4, CEP20, PEX2, POGLUT3, CUL2, UBA3,
PDIK1L, ZBTB11, RFXAP, ERI1, RPE, ARL6, SDAD1P1, ZNF180, ERGIC2, ATP6V1C1, ZSCAN9, GOLGA5, DENR, APPBP2, RIOK3, LRCH2, RANBP6, RAB8B, PI4K2B, SSB, TCEA1, CUL4A, SLC35A1, RBMX2, FBXL3
